Relations of Saccharomyces cerevisiae ISM1 in curated interaction databases, through Pathway Commons

ISM1 interacts with BUB1 (IntAct) [PMID 16554755]; CCR4 (BioGRID) [PMID 29158339]; CUL3 (IntAct) [PMID 16554755]; MLC1 (IntAct/BioGRID) [PMID 16554755]; NAB2 (BioGRID) [PMID 19840948]; SEC63 (IntAct) [PMID 19536198]; SND1 (IntAct) [PMID 16554755]; SRC1 (IntAct) [PMID 16554755]; SSA1 (IntAct) [PMID 19536198]; SSA2 (IntAct) [PMID 19536198].